# Pyridoxine-dependent epilepsy

Organism: Homo sapiens
Source: Enrichr library Rare Diseases AutoRIF ARCHS4 Predictions
Set type: genes associated with a disease
Resource: https://amp.pharm.mssm.edu/geneshot/

Genes (200):
CADM3 DIRAS2 PLEKHB1 SLC6A7 HCN2 DOCK3 PRRT2 TMEM151B CAMK2N1 CAMK2B PIANP LMTK3 ATP6V0E2 PNMA8B SYT11 FAM131B LYNX1 AGAP2 GNAO1 SLC8A2 PHF24 GRIN2A AK5 KCNQ2 RAP1GAP
NRXN2 ARNT2 KIAA0513 HPCA SCAMP5 SCN2B CABP1 PEBP1 TUBB4A RAB3A SYNGR1 TOLLIP PPFIA3 STX1A RPH3A ENO2 SNCB DNAJB2 CALM1 PSD TMEM130 KCNJ4 SLC6A17 SYP RUNDC3A
CASKIN1 CAMKK2 SEPTIN3 UNC13A NYAP1 PALM RTN3 SCN1B DIRAS1 SV2B ATP1B2 PAQR6 KIF1A ATP6V0A1 CHN1 MAPT CHRM1 NGEF SEPTIN5 KIF5A KNDC1 MAP1A B4GAT1 TMEM59L UNC5A
SULT4A1 GRIN1 TEF NDRG2 NPTXR HPCAL4 ATP2B3 GABRD VAMP2 TSPAN7 GABBR1 IDS SLC25A18 MAPK8IP1 CAMK2A YWHAG CEND1 ADGRB2 MTURN VSNL1 CCK KCNH3 SPTBN4 ATP1A3 SNAP91
SV2A MAPK8IP2 SLC22A17 PRKAR1B APBB1 ADCY1 NCDN KCNA2 PHYHIP RIMS3 PPFIA4 LGI3 ASPNAT ATP2B2 PDZD4 RBFOX1 KLC2 BSN NDRG4 STXBP1 STX1B TPPP GALNT17 BRSK1 GDI1
NCS1 ANKRD24 KCNC2 PEX5L CA11 SYN2 CALM3 MAPRE3 SLC12A5 PRKCZ ADGRL1 DNAJC6 DNM1 SYT1 EPB41L1 DLGAP1 THRA MCF2L DLG4 SNAP25 SEPTIN4 ADAM11 KCNC1 KCNT1 COBL
ABCA2 TMOD2 OLFM1 NAPB IGSF8 RAPGEF4 MAP3K10 SLC17A7 RAB6B HAPLN4 B3GAT1 RP5-1187M17.10 FAM163B ATP1A2 SCN4B RASGRF1 PREPL STMN3 ABAT FAIM2 CLIP3 GABRA1 SNPH SYN1 PTPN5
FBXL16 KCNS1 NRGN CDK5R2 YWHAH CPLX2 SYT7 ARHGEF4 SLC6A1 PACSIN1 CLSTN3 KIF3C SLC25A23 JPH3 KCNJ9 PPP2R2C OGDHL SLC1A2 CHD5 IQSEC3 CPLX1 APLP1 GPRC5B FBXO2 SRCIN1
